Organism: Heterocephalus glaber
Source: singleCellBase
Tissue: Spleen

Markers, PMID 31751331 (3):
- Hba
- Hbb
- Hbq

Cell type: Erythroid cells, Spleen
Papers: Single-cell transcriptomics of the naked mole-rat reveals unexpected features of mammalian immunity
